# Dmel\CG12299 (uncharacterized protein)

Organism: Drosophila melanogaster
Source: TFLink, small- and large-scale evidence

Targets (5):
- CG32115 (uncharacterized protein)
- l(1)G0320 (lethal (1) G0320)
- CG6785 (uncharacterized protein)
- RpS3A (Ribosomal protein S3A)
- RpS28b (Ribosomal protein S28b)
